heat sensitivity: decreased (part 4 of 5)
Saccharomyces cerevisiae S288C, Saccharomyces Genome Database phenotype annotations

Sensitivity to temperatures that are higher than optimal growth temperature.

Genes whose perturbation gives this phenotype, continued:
- YER068C-A: null, systematic mutation set, elevated temperature, ramp temperature from ambient to 30 deg C immediately, hold 1 min at 30 deg C, ramp temperature from PMID:21814286
- TYE7: null, systematic mutation set, elevated temperature, ramp temperature from ambient to 30 deg C immediately, hold 1 min at 30 deg C, ramp temperature from PMID:21814286
- TRM3: null, systematic mutation set, elevated temperature, ramp temperature from ambient to 30 deg C immediately, hold 1 min at 30 deg C, ramp temperature from PMID:21814286
- YVH1: null, systematic mutation set, elevated temperature, ramp temperature from ambient to 30 deg C immediately, hold 1 min at 30 deg C, ramp temperature from PMID:21814286
- YOL014W: null, systematic mutation set, elevated temperature, ramp temperature from ambient to 30 deg C immediately, hold 1 min at 30 deg C, ramp temperature from PMID:21814286
- YDL162C: null, systematic mutation set, elevated temperature, ramp temperature from ambient to 30 deg C immediately, hold 1 min at 30 deg C, ramp temperature from PMID:21814286
- NUP133: null, systematic mutation set, elevated temperature, ramp temperature from ambient to 30 deg C immediately, hold 1 min at 30 deg C, ramp temperature from PMID:21814286
- MDM34: null, systematic mutation set, elevated temperature, ramp temperature from ambient to 30 deg C immediately, hold 1 min at 30 deg C, ramp temperature from PMID:21814286
- NRT1 (nicotinamide riboside transporter): null, systematic mutation set, elevated temperature, ramp temperature from ambient to 30 deg C immediately, hold 1 min at 30 deg C, ramp temperature from PMID:21814286
- RPS30A: null, systematic mutation set, elevated temperature, ramp temperature from ambient to 30 deg C immediately, hold 1 min at 30 deg C, ramp temperature from PMID:21814286
- PCL2 (cyclin PCL2): null, systematic mutation set, elevated temperature, ramp temperature from ambient to 30 deg C immediately, hold 1 min at 30 deg C, ramp temperature from PMID:21814286
- KXD1: null, systematic mutation set, elevated temperature, ramp temperature from ambient to 30 deg C immediately, hold 1 min at 30 deg C, ramp temperature from PMID:21814286
- GLO1: null, systematic mutation set, elevated temperature, ramp temperature from ambient to 30 deg C immediately, hold 1 min at 30 deg C, ramp temperature from PMID:21814286
- MRT4 (ribosome assembly factor MRT4): null, systematic mutation set, elevated temperature, ramp temperature from ambient to 30 deg C immediately, hold 1 min at 30 deg C, ramp temperature from PMID:21814286
- CGI121: null, systematic mutation set, elevated temperature, ramp temperature from ambient to 30 deg C immediately, hold 1 min at 30 deg C, ramp temperature from PMID:21814286
- VMA4: null, systematic mutation set, elevated temperature, ramp temperature from ambient to 30 deg C immediately, hold 1 min at 30 deg C, ramp temperature from PMID:21814286
- EFT2: reduction of function, systematic mutation set, elevated temperature (39°C) PMID:34663920
- CPT1: null, systematic mutation set, elevated temperature, ramp temperature from ambient to 30 deg C immediately, hold 1 min at 30 deg C, ramp temperature from PMID:21814286
- ACF2: null, systematic mutation set, elevated temperature, ramp temperature from ambient to 30 deg C immediately, hold 1 min at 30 deg C, ramp temperature from PMID:21814286
- APE1: null, systematic mutation set, elevated temperature, ramp temperature from ambient to 30 deg C immediately, hold 1 min at 30 deg C, ramp temperature from PMID:21814286
- XPT1: null, systematic mutation set, elevated temperature, ramp temperature from ambient to 30 deg C immediately, hold 1 min at 30 deg C, ramp temperature from PMID:21814286
- YAT1: null, systematic mutation set, elevated temperature, ramp temperature from ambient to 30 deg C immediately, hold 1 min at 30 deg C, ramp temperature from PMID:21814286
- DIF1: null, classical genetics, elevated temperature (43°C) PMID:21369983
- FHL1: overexpression, systematic mutation set, elevated temperature (39°C), abrogates toxicity PMID:27693355
- AVT3: null, systematic mutation set, elevated temperature, ramp temperature from ambient to 30 deg C immediately, hold 1 min at 30 deg C, ramp temperature from PMID:21814286
- CTO1 (Cto1p): null, systematic mutation set, elevated temperature, ramp temperature from ambient to 30 deg C immediately, hold 1 min at 30 deg C, ramp temperature from PMID:21814286
- YNL338W: null, systematic mutation set, elevated temperature, ramp temperature from ambient to 30 deg C immediately, hold 1 min at 30 deg C, ramp temperature from PMID:21814286
- RPP1B: null, systematic mutation set, elevated temperature, ramp temperature from ambient to 30 deg C immediately, hold 1 min at 30 deg C, ramp temperature from PMID:21814286
- RTC4: null, systematic mutation set, elevated temperature, ramp temperature from ambient to 30 deg C immediately, hold 1 min at 30 deg C, ramp temperature from PMID:21814286
- PTC5: null, systematic mutation set, elevated temperature, ramp temperature from ambient to 30 deg C immediately, hold 1 min at 30 deg C, ramp temperature from PMID:21814286
- SAC3: overexpression, systematic mutation set, elevated temperature (39°C), abrogates toxicity PMID:27693355
- ATX1: null, systematic mutation set, elevated temperature, ramp temperature from ambient to 30 deg C immediately, hold 1 min at 30 deg C, ramp temperature from PMID:21814286
- ASE1: null, systematic mutation set, elevated temperature, ramp temperature from ambient to 30 deg C immediately, hold 1 min at 30 deg C, ramp temperature from PMID:21814286
- YLL020C: null, systematic mutation set, elevated temperature, ramp temperature from ambient to 30 deg C immediately, hold 1 min at 30 deg C, ramp temperature from PMID:21814286
- YJL007C: null, systematic mutation set, elevated temperature, ramp temperature from ambient to 30 deg C immediately, hold 1 min at 30 deg C, ramp temperature from PMID:21814286
- BIL1: null, systematic mutation set, elevated temperature, ramp temperature from ambient to 30 deg C immediately, hold 1 min at 30 deg C, ramp temperature from PMID:21814286
- RCI50: null, systematic mutation set, elevated temperature, ramp temperature from ambient to 30 deg C immediately, hold 1 min at 30 deg C, ramp temperature from PMID:21814286
- YPR099C: null, systematic mutation set, elevated temperature, ramp temperature from ambient to 30 deg C immediately, hold 1 min at 30 deg C, ramp temperature from PMID:21814286
- DSE3: null, systematic mutation set, elevated temperature, ramp temperature from ambient to 30 deg C immediately, hold 1 min at 30 deg C, ramp temperature from PMID:21814286
- SIW14: null, systematic mutation set, elevated temperature, ramp temperature from ambient to 30 deg C immediately, hold 1 min at 30 deg C, ramp temperature from PMID:21814286
- YMR253C: null, systematic mutation set, elevated temperature, ramp temperature from ambient to 30 deg C immediately, hold 1 min at 30 deg C, ramp temperature from PMID:21814286
- LYS12: null, systematic mutation set, elevated temperature, ramp temperature from ambient to 30 deg C immediately, hold 1 min at 30 deg C, ramp temperature from PMID:21814286
- GDH1 (glutamate dehydrogenase (NADP(+)) GDH1): null, systematic mutation set, elevated temperature, ramp temperature from ambient to 30 deg C immediately, hold 1 min at 30 deg C, ramp temperature from PMID:21814286
- AIM14: null, systematic mutation set, elevated temperature, ramp temperature from ambient to 30 deg C immediately, hold 1 min at 30 deg C, ramp temperature from PMID:21814286
- DAL4 (allantoin permease): null, systematic mutation set, elevated temperature, ramp temperature from ambient to 30 deg C immediately, hold 1 min at 30 deg C, ramp temperature from PMID:21814286
- WWM1: null, systematic mutation set, elevated temperature, ramp temperature from ambient to 30 deg C immediately, hold 1 min at 30 deg C, ramp temperature from PMID:21814286
- CPA1: null, systematic mutation set, elevated temperature, ramp temperature from ambient to 30 deg C immediately, hold 1 min at 30 deg C, ramp temperature from PMID:21814286
- YLL017W: null, systematic mutation set, elevated temperature, ramp temperature from ambient to 30 deg C immediately, hold 1 min at 30 deg C, ramp temperature from PMID:21814286
- NNK1: null, systematic mutation set, elevated temperature, ramp temperature from ambient to 30 deg C immediately, hold 1 min at 30 deg C, ramp temperature from PMID:21814286
- SDS23: null, systematic mutation set, elevated temperature, ramp temperature from ambient to 30 deg C immediately, hold 1 min at 30 deg C, ramp temperature from PMID:21814286
- ECM27: null, systematic mutation set, elevated temperature, ramp temperature from ambient to 30 deg C immediately, hold 1 min at 30 deg C, ramp temperature from PMID:21814286
- TIM18: null, systematic mutation set, elevated temperature, ramp temperature from ambient to 30 deg C immediately, hold 1 min at 30 deg C, ramp temperature from PMID:21814286
- CRG1: null, systematic mutation set, elevated temperature, ramp temperature from ambient to 30 deg C immediately, hold 1 min at 30 deg C, ramp temperature from PMID:21814286
- CPD1: null, systematic mutation set, elevated temperature, ramp temperature from ambient to 30 deg C immediately, hold 1 min at 30 deg C, ramp temperature from PMID:21814286
- CDC25: reduction of function, classical genetics, elevated temperature (39°C), increased thermotolerance relative to wt PMID:26984760
- YLR434C: null, systematic mutation set, elevated temperature, ramp temperature from ambient to 30 deg C immediately, hold 1 min at 30 deg C, ramp temperature from PMID:21814286
- UAF30: null, systematic mutation set, elevated temperature, ramp temperature from ambient to 30 deg C immediately, hold 1 min at 30 deg C, ramp temperature from PMID:21814286
- TRM732: null, systematic mutation set, elevated temperature, ramp temperature from ambient to 30 deg C immediately, hold 1 min at 30 deg C, ramp temperature from PMID:21814286
- DUG1: null, systematic mutation set, elevated temperature, ramp temperature from ambient to 30 deg C immediately, hold 1 min at 30 deg C, ramp temperature from PMID:21814286
- COQ2: null, systematic mutation set, elevated temperature, ramp temperature from ambient to 30 deg C immediately, hold 1 min at 30 deg C, ramp temperature from PMID:21814286
- RPS10B: null, systematic mutation set, elevated temperature, ramp temperature from ambient to 30 deg C immediately, hold 1 min at 30 deg C, ramp temperature from PMID:21814286
- ROD1: null, systematic mutation set, elevated temperature, ramp temperature from ambient to 30 deg C immediately, hold 1 min at 30 deg C, ramp temperature from PMID:21814286
- STE11 (mitogen-activated protein kinase kinase kinase STE11): reduction of function, systematic mutation set, elevated temperature (39°C) PMID:34663920
- MGM101: null, systematic mutation set, elevated temperature, ramp temperature from ambient to 30 deg C immediately, hold 1 min at 30 deg C, ramp temperature from PMID:21814286
- YAP1802: null, systematic mutation set, elevated temperature, ramp temperature from ambient to 30 deg C immediately, hold 1 min at 30 deg C, ramp temperature from PMID:21814286
- LOT5: null, systematic mutation set, elevated temperature, ramp temperature from ambient to 30 deg C immediately, hold 1 min at 30 deg C, ramp temperature from PMID:21814286
- VPS5: null, systematic mutation set, elevated temperature, ramp temperature from ambient to 30 deg C immediately, hold 1 min at 30 deg C, ramp temperature from PMID:21814286
- YOR314W: null, systematic mutation set, elevated temperature, ramp temperature from ambient to 30 deg C immediately, hold 1 min at 30 deg C, ramp temperature from PMID:21814286
- CNE1: null, systematic mutation set, elevated temperature, ramp temperature from ambient to 30 deg C immediately, hold 1 min at 30 deg C, ramp temperature from PMID:21814286
- GAC1: null, systematic mutation set, elevated temperature, ramp temperature from ambient to 30 deg C immediately, hold 1 min at 30 deg C, ramp temperature from PMID:21814286
- URA4: null, systematic mutation set, elevated temperature, ramp temperature from ambient to 30 deg C immediately, hold 1 min at 30 deg C, ramp temperature from PMID:21814286
- VID27: null, systematic mutation set, elevated temperature, ramp temperature from ambient to 30 deg C immediately, hold 1 min at 30 deg C, ramp temperature from PMID:21814286
- LPL1: null, systematic mutation set, elevated temperature, ramp temperature from ambient to 30 deg C immediately, hold 1 min at 30 deg C, ramp temperature from PMID:21814286
- YOL153C: null, systematic mutation set, elevated temperature, ramp temperature from ambient to 30 deg C immediately, hold 1 min at 30 deg C, ramp temperature from PMID:21814286
- HOS4: null, systematic mutation set, elevated temperature, ramp temperature from ambient to 30 deg C immediately, hold 1 min at 30 deg C, ramp temperature from PMID:21814286
- RPL2A: null, systematic mutation set, elevated temperature, ramp temperature from ambient to 30 deg C immediately, hold 1 min at 30 deg C, ramp temperature from PMID:21814286
- YOR015W: null, systematic mutation set, elevated temperature, ramp temperature from ambient to 30 deg C immediately, hold 1 min at 30 deg C, ramp temperature from PMID:21814286
- AIM6 (Aim6p): null, systematic mutation set, elevated temperature, ramp temperature from ambient to 30 deg C immediately, hold 1 min at 30 deg C, ramp temperature from PMID:21814286
- RBP95: null, systematic mutation set, elevated temperature, ramp temperature from ambient to 30 deg C immediately, hold 1 min at 30 deg C, ramp temperature from PMID:21814286
- EAT1: null, systematic mutation set, elevated temperature, ramp temperature from ambient to 30 deg C immediately, hold 1 min at 30 deg C, ramp temperature from PMID:21814286
- CDH1: null, systematic mutation set, elevated temperature, ramp temperature from ambient to 30 deg C immediately, hold 1 min at 30 deg C, ramp temperature from PMID:21814286
- YLR126C: null, systematic mutation set, elevated temperature, ramp temperature from ambient to 30 deg C immediately, hold 1 min at 30 deg C, ramp temperature from PMID:21814286
- CHA1: null, systematic mutation set, elevated temperature, ramp temperature from ambient to 30 deg C immediately, hold 1 min at 30 deg C, ramp temperature from PMID:21814286
- SCP1: null, systematic mutation set, elevated temperature, ramp temperature from ambient to 30 deg C immediately, hold 1 min at 30 deg C, ramp temperature from PMID:21814286
- TPM2: null, systematic mutation set, elevated temperature, ramp temperature from ambient to 30 deg C immediately, hold 1 min at 30 deg C, ramp temperature from PMID:21814286
- CDC13: overexpression, systematic mutation set, elevated temperature (39°C), abrogates toxicity PMID:27693355
- RPL12A: null, systematic mutation set, elevated temperature, ramp temperature from ambient to 30 deg C immediately, hold 1 min at 30 deg C, ramp temperature from PMID:21814286
- YNL198C: null, systematic mutation set, elevated temperature, ramp temperature from ambient to 30 deg C immediately, hold 1 min at 30 deg C, ramp temperature from PMID:21814286
- LDB19 (Ldb19p): null, systematic mutation set, elevated temperature, ramp temperature from ambient to 30 deg C immediately, hold 1 min at 30 deg C, ramp temperature from PMID:21814286
- SSH4: null, systematic mutation set, elevated temperature, ramp temperature from ambient to 30 deg C immediately, hold 1 min at 30 deg C, ramp temperature from PMID:21814286
- YMR304C-A: null, systematic mutation set, elevated temperature, ramp temperature from ambient to 30 deg C immediately, hold 1 min at 30 deg C, ramp temperature from PMID:21814286
- LEU3: null, systematic mutation set, elevated temperature, ramp temperature from ambient to 30 deg C immediately, hold 1 min at 30 deg C, ramp temperature from PMID:21814286
- RPS6B: null, systematic mutation set, elevated temperature, ramp temperature from ambient to 30 deg C immediately, hold 1 min at 30 deg C, ramp temperature from PMID:21814286
- ADP1: null, systematic mutation set, elevated temperature, ramp temperature from ambient to 30 deg C immediately, hold 1 min at 30 deg C, ramp temperature from PMID:21814286
- CHC1: null, systematic mutation set, elevated temperature, ramp temperature from ambient to 30 deg C immediately, hold 1 min at 30 deg C, ramp temperature from PMID:21814286
- ENT4: null, systematic mutation set, elevated temperature, ramp temperature from ambient to 30 deg C immediately, hold 1 min at 30 deg C, ramp temperature from PMID:21814286
- YCR023C: null, systematic mutation set, elevated temperature, ramp temperature from ambient to 30 deg C immediately, hold 1 min at 30 deg C, ramp temperature from PMID:21814286
- YEL068C: null, systematic mutation set, elevated temperature, ramp temperature from ambient to 30 deg C immediately, hold 1 min at 30 deg C, ramp temperature from PMID:21814286
- ECM3: null, systematic mutation set, elevated temperature, ramp temperature from ambient to 30 deg C immediately, hold 1 min at 30 deg C, ramp temperature from PMID:21814286
- MSF1: null, systematic mutation set, elevated temperature, ramp temperature from ambient to 30 deg C immediately, hold 1 min at 30 deg C, ramp temperature from PMID:21814286
- YKL107W: null, systematic mutation set, elevated temperature, ramp temperature from ambient to 30 deg C immediately, hold 1 min at 30 deg C, ramp temperature from PMID:21814286
- HUG1: null, classical genetics, elevated temperature (43°C) PMID:21369983
- ELF1: null, systematic mutation set, elevated temperature, ramp temperature from ambient to 30 deg C immediately, hold 1 min at 30 deg C, ramp temperature from PMID:21814286
- YGR137W: null, systematic mutation set, elevated temperature, ramp temperature from ambient to 30 deg C immediately, hold 1 min at 30 deg C, ramp temperature from PMID:21814286
- PEX4: overexpression, classical genetics, elevated temperature (39°C) PMID:17090950
- GTR2: null, systematic mutation set, elevated temperature, ramp temperature from ambient to 30 deg C immediately, hold 1 min at 30 deg C, ramp temperature from PMID:21814286
- SSN2: null, systematic mutation set, elevated temperature, ramp temperature from ambient to 30 deg C immediately, hold 1 min at 30 deg C, ramp temperature from PMID:21814286
- APM3: null, systematic mutation set, elevated temperature, ramp temperature from ambient to 30 deg C immediately, hold 1 min at 30 deg C, ramp temperature from PMID:21814286
- SIN3: null, systematic mutation set, elevated temperature, ramp temperature from ambient to 30 deg C immediately, hold 1 min at 30 deg C, ramp temperature from PMID:21814286
- DCI1: null, systematic mutation set, elevated temperature, ramp temperature from ambient to 30 deg C immediately, hold 1 min at 30 deg C, ramp temperature from PMID:21814286
- YKL091C: null, systematic mutation set, elevated temperature, ramp temperature from ambient to 30 deg C immediately, hold 1 min at 30 deg C, ramp temperature from PMID:21814286
- YJR149W: null, systematic mutation set, elevated temperature, ramp temperature from ambient to 30 deg C immediately, hold 1 min at 30 deg C, ramp temperature from PMID:21814286
- RPL29: null, systematic mutation set, elevated temperature, ramp temperature from ambient to 30 deg C immediately, hold 1 min at 30 deg C, ramp temperature from PMID:21814286
- UBC8: overexpression, classical genetics, elevated temperature (39°C) PMID:17090950
- YCL042W: null, systematic mutation set, elevated temperature, ramp temperature from ambient to 30 deg C immediately, hold 1 min at 30 deg C, ramp temperature from PMID:21814286
- YBR219C: null, systematic mutation set, elevated temperature, ramp temperature from ambient to 30 deg C immediately, hold 1 min at 30 deg C, ramp temperature from PMID:21814286
- BIM1: overexpression, systematic mutation set, elevated temperature (39°C), abrogates toxicity PMID:27693355
- YKL070W: null, systematic mutation set, elevated temperature, ramp temperature from ambient to 30 deg C immediately, hold 1 min at 30 deg C, ramp temperature from PMID:21814286
- PMA2: null, systematic mutation set, elevated temperature, ramp temperature from ambient to 30 deg C immediately, hold 1 min at 30 deg C, ramp temperature from PMID:21814286
- GEA1: null, systematic mutation set, elevated temperature, ramp temperature from ambient to 30 deg C immediately, hold 1 min at 30 deg C, ramp temperature from PMID:21814286
- TIR1: null, systematic mutation set, elevated temperature, ramp temperature from ambient to 30 deg C immediately, hold 1 min at 30 deg C, ramp temperature from PMID:21814286
- MAD2: null, systematic mutation set, elevated temperature, ramp temperature from ambient to 30 deg C immediately, hold 1 min at 30 deg C, ramp temperature from PMID:21814286
- ACA1: null, systematic mutation set, elevated temperature, ramp temperature from ambient to 30 deg C immediately, hold 1 min at 30 deg C, ramp temperature from PMID:21814286
- PDC5: null, systematic mutation set, elevated temperature, ramp temperature from ambient to 30 deg C immediately, hold 1 min at 30 deg C, ramp temperature from PMID:21814286
- TOM6: null, systematic mutation set, elevated temperature, ramp temperature from ambient to 30 deg C immediately, hold 1 min at 30 deg C, ramp temperature from PMID:21814286
- SNX3: null, systematic mutation set, elevated temperature, ramp temperature from ambient to 30 deg C immediately, hold 1 min at 30 deg C, ramp temperature from PMID:21814286
- LIH1: null, systematic mutation set, elevated temperature, ramp temperature from ambient to 30 deg C immediately, hold 1 min at 30 deg C, ramp temperature from PMID:21814286
- AAG1: null, systematic mutation set, elevated temperature, ramp temperature from ambient to 30 deg C immediately, hold 1 min at 30 deg C, ramp temperature from PMID:21814286
- EMC6: null, systematic mutation set, elevated temperature, ramp temperature from ambient to 30 deg C immediately, hold 1 min at 30 deg C, ramp temperature from PMID:21814286
- RPL24B: null, systematic mutation set, elevated temperature, ramp temperature from ambient to 30 deg C immediately, hold 1 min at 30 deg C, ramp temperature from PMID:21814286
- HSV2: null, systematic mutation set, elevated temperature, ramp temperature from ambient to 30 deg C immediately, hold 1 min at 30 deg C, ramp temperature from PMID:21814286
- GIP3: null, systematic mutation set, elevated temperature, ramp temperature from ambient to 30 deg C immediately, hold 1 min at 30 deg C, ramp temperature from PMID:21814286
- HUL5: null, systematic mutation set, elevated temperature, ramp temperature from ambient to 30 deg C immediately, hold 1 min at 30 deg C, ramp temperature from PMID:21814286
- PTP1: null, systematic mutation set, elevated temperature, ramp temperature from ambient to 30 deg C immediately, hold 1 min at 30 deg C, ramp temperature from PMID:21814286
- PUF6: null, classical genetics, elevated temperature (37°C) PMID:31323064
- ACE2: null, systematic mutation set, elevated temperature, ramp temperature from ambient to 30 deg C immediately, hold 1 min at 30 deg C, ramp temperature from PMID:21814286
- TFA1: overexpression, systematic mutation set, elevated temperature (39°C), abrogates toxicity PMID:27693355
- BUD3: null, systematic mutation set, elevated temperature, ramp temperature from ambient to 30 deg C immediately, hold 1 min at 30 deg C, ramp temperature from PMID:21814286
- UBC11: overexpression, classical genetics, elevated temperature (39°C) PMID:17090950; null, systematic mutation set, elevated temperature, ramp temperature from ambient to 30 deg C immediately, hold 1 min at 30 deg C, ramp temperature from PMID:21814286
- EXO1: null, systematic mutation set, elevated temperature, ramp temperature from ambient to 30 deg C immediately, hold 1 min at 30 deg C, ramp temperature from PMID:21814286
- PMC1: null, systematic mutation set, elevated temperature, ramp temperature from ambient to 30 deg C immediately, hold 1 min at 30 deg C, ramp temperature from PMID:21814286
- YOR302W: null, systematic mutation set, elevated temperature, ramp temperature from ambient to 30 deg C immediately, hold 1 min at 30 deg C, ramp temperature from PMID:21814286
- CIN8 (kinesin motor protein CIN8): null, systematic mutation set, elevated temperature, ramp temperature from ambient to 30 deg C immediately, hold 1 min at 30 deg C, ramp temperature from PMID:21814286
- AVT2: null, systematic mutation set, elevated temperature, ramp temperature from ambient to 30 deg C immediately, hold 1 min at 30 deg C, ramp temperature from PMID:21814286
- RRP6: null, systematic mutation set, elevated temperature, ramp temperature from ambient to 30 deg C immediately, hold 1 min at 30 deg C, ramp temperature from PMID:21814286
- CHO2: null, systematic mutation set, elevated temperature, ramp temperature from ambient to 30 deg C immediately, hold 1 min at 30 deg C, ramp temperature from PMID:21814286
- DCN1: null, systematic mutation set, elevated temperature, ramp temperature from ambient to 30 deg C immediately, hold 1 min at 30 deg C, ramp temperature from PMID:21814286
- YEN1: null, systematic mutation set, elevated temperature, ramp temperature from ambient to 30 deg C immediately, hold 1 min at 30 deg C, ramp temperature from PMID:21814286
- YDL124W: null, systematic mutation set, elevated temperature, ramp temperature from ambient to 30 deg C immediately, hold 1 min at 30 deg C, ramp temperature from PMID:21814286
- SPO77: overexpression, systematic mutation set, elevated temperature (39°C), abrogates toxicity PMID:27693355
- PRM8: null, systematic mutation set, elevated temperature, ramp temperature from ambient to 30 deg C immediately, hold 1 min at 30 deg C, ramp temperature from PMID:21814286
- GAT4: null, systematic mutation set, elevated temperature, ramp temperature from ambient to 30 deg C immediately, hold 1 min at 30 deg C, ramp temperature from PMID:21814286
- BUD20: null, systematic mutation set, elevated temperature, ramp temperature from ambient to 30 deg C immediately, hold 1 min at 30 deg C, ramp temperature from PMID:21814286
- CRP1: null, systematic mutation set, elevated temperature, ramp temperature from ambient to 30 deg C immediately, hold 1 min at 30 deg C, ramp temperature from PMID:21814286
- UBI4: null, systematic mutation set, elevated temperature, ramp temperature from ambient to 30 deg C immediately, hold 1 min at 30 deg C, ramp temperature from PMID:21814286; overexpression, classical genetics, Ub-wt PMID:33662424; overexpression, classical genetics PMID:33662424
- RPS23A: null, systematic mutation set, elevated temperature, ramp temperature from ambient to 30 deg C immediately, hold 1 min at 30 deg C, ramp temperature from PMID:21814286
- PRS5: null, systematic mutation set, elevated temperature, ramp temperature from ambient to 30 deg C immediately, hold 1 min at 30 deg C, ramp temperature from PMID:21814286
- PUS7: null, systematic mutation set, elevated temperature, ramp temperature from ambient to 30 deg C immediately, hold 1 min at 30 deg C, ramp temperature from PMID:21814286
- ESC8: null, systematic mutation set, elevated temperature, ramp temperature from ambient to 30 deg C immediately, hold 1 min at 30 deg C, ramp temperature from PMID:21814286
- SDH5: null, systematic mutation set, elevated temperature, ramp temperature from ambient to 30 deg C immediately, hold 1 min at 30 deg C, ramp temperature from PMID:21814286
- RPS16B: null, systematic mutation set, elevated temperature, ramp temperature from ambient to 30 deg C immediately, hold 1 min at 30 deg C, ramp temperature from PMID:21814286
- RPL7A: null, systematic mutation set, elevated temperature, ramp temperature from ambient to 30 deg C immediately, hold 1 min at 30 deg C, ramp temperature from PMID:21814286
- KCC4: null, systematic mutation set, elevated temperature, ramp temperature from ambient to 30 deg C immediately, hold 1 min at 30 deg C, ramp temperature from PMID:21814286
- AKL1: null, systematic mutation set, elevated temperature, ramp temperature from ambient to 30 deg C immediately, hold 1 min at 30 deg C, ramp temperature from PMID:21814286
- NTG1: null, systematic mutation set, elevated temperature, ramp temperature from ambient to 30 deg C immediately, hold 1 min at 30 deg C, ramp temperature from PMID:21814286
- AMS1: null, systematic mutation set, elevated temperature, ramp temperature from ambient to 30 deg C immediately, hold 1 min at 30 deg C, ramp temperature from PMID:21814286
- GFD1: null, systematic mutation set, elevated temperature, ramp temperature from ambient to 30 deg C immediately, hold 1 min at 30 deg C, ramp temperature from PMID:21814286
- PUF4: null, systematic mutation set, elevated temperature, ramp temperature from ambient to 30 deg C immediately, hold 1 min at 30 deg C, ramp temperature from PMID:21814286
- SIR3: null, systematic mutation set, elevated temperature, ramp temperature from ambient to 30 deg C immediately, hold 1 min at 30 deg C, ramp temperature from PMID:21814286
- CHS1: null, systematic mutation set, elevated temperature, ramp temperature from ambient to 30 deg C immediately, hold 1 min at 30 deg C, ramp temperature from PMID:21814286
- YDL034W: null, systematic mutation set, elevated temperature, ramp temperature from ambient to 30 deg C immediately, hold 1 min at 30 deg C, ramp temperature from PMID:21814286
- NAP1: null, systematic mutation set, elevated temperature, ramp temperature from ambient to 30 deg C immediately, hold 1 min at 30 deg C, ramp temperature from PMID:21814286
- PET127: null, systematic mutation set, elevated temperature, ramp temperature from ambient to 30 deg C immediately, hold 1 min at 30 deg C, ramp temperature from PMID:21814286
- YGR164W: null, systematic mutation set, elevated temperature, ramp temperature from ambient to 30 deg C immediately, hold 1 min at 30 deg C, ramp temperature from PMID:21814286
- GNT1: null, systematic mutation set, elevated temperature, ramp temperature from ambient to 30 deg C immediately, hold 1 min at 30 deg C, ramp temperature from PMID:21814286
- ZRT3: null, systematic mutation set, elevated temperature, ramp temperature from ambient to 30 deg C immediately, hold 1 min at 30 deg C, ramp temperature from PMID:21814286
